Fasciitis
Homo sapiens, Human Phenotype Ontology gene annotations

Inflammation of fascia, the tissue under the skin and over the muscle.

Identifier: HP:0100537
Synonyms: Inflammation of the fascia
Parent terms: is a Increased inflammatory response; is a Abnormal fascia morphology

Genes with this phenotype in their diseases (3):
- TNFRSF1A (TNF receptor superfamily member 1A): Tumor necrosis factor receptor 1 associated periodic syndrome (ORPHA:32960, occasional)
- OTULIN (OTU deubiquitinase with linear linkage specificity): autoinflammation, panniculitis, and dermatosis syndrome, autosomal dominant (OMIM:621030, 1/1)
- NTRK1 (neurotrophic receptor tyrosine kinase 1): Hereditary sensory and autonomic neuropathy type 4 (ORPHA:642, frequent)
